Organism: Danio rerio
Source: Alliance of Genome Resources disease annotations
Evidence codes: IEA electronic annotation

Associated genes (113):
- c3a.4 (complement C3a, tandem duplicate 4): marker via orthology, IEA based on C3 (Hsa)
- nefmb (neurofilament medium chain b): implicated via orthology, IEA based on NEFM (Hsa)
- ccl38.6 (chemokine (C-C motif) ligand 38, duplicate 6): marker via orthology, IEA based on CCL11 (Hsa), CCL2 (Hsa)
- lck (LCK proto-oncogene, Src family tyrosine kinase): implicated via orthology, IEA based on Lck (Rno)
- c3b.2 (complement C3b, tandem duplicate 2): marker via orthology, IEA based on C3 (Hsa)
- prf1.6 (perforin 1.6): marker via orthology, IEA based on PRF1 (Hsa)
- socs3a (suppressor of cytokine signaling 3a): marker via orthology, IEA based on SOCS3 (Hsa)
- mhc2dab (major histocompatibility complex class II DAB gene): implicated via orthology, IEA based on HLA-DRB1 (Hsa); IEA based on HLA-DQB1 (Hsa), HLA-DRB1 (Hsa)
- cxcl8b.1 (C-X-C motif chemokine ligand 8b, tandem duplicate 1): marker via orthology, IEA based on CXCL8 (Hsa)
- socs3b (suppressor of cytokine signaling 3b): marker via orthology, IEA based on SOCS3 (Hsa)
- c3a.1 (complement C3a, tandem duplicate 1): marker via orthology, IEA based on C3 (Hsa)
- cd40lg (CD40 ligand): implicated via orthology, IEA based on CD40LG (Hsa)
- cdk5 (cyclin dependent kinase 5): implicated via orthology, IEA based on Cdk5 (Rno)
- zgc:113828 (zgc:113828): implicated via orthology, IEA based on SERPINA1 (Hsa)
- abce1 (ATP binding cassette subfamily E member 1): implicated via orthology, IEA based on ABCE1 (Hsa)
- mhc1zba (major histocompatibility complex class I ZBA): implicated via orthology, IEA based on HLA-B (Hsa), HLA-C (Hsa)
- c3a.6 (complement C3a, tandem duplicate 6): marker via orthology, IEA based on C3 (Hsa)
- c3b.1 (complement C3b, tandem duplicate 1): marker via orthology, IEA based on C3 (Hsa)
- lepr (leptin receptor): marker via orthology, IEA based on LEPR (Hsa)
- mhc2daa (major histocompatibility complex class II DAA gene): implicated via orthology, IEA based on HLA-DQA1 (Hsa)
- neflb (neurofilament light chain b): marker via orthology, IEA based on NEFL (Hsa)
- bace1 (beta-secretase 1): marker via orthology, IEA based on BACE1 (Hsa)
- adipoqb (adiponectin, C1Q and collagen domain containing, b): marker via orthology, IEA based on ADIPOQ (Hsa)
- cyp2y3 (cytochrome P450, family 2, subfamily Y, polypeptide 3): implicated via orthology, IEA based on CYP2B6 (Hsa)
- hbl4 (hexose-binding lectin 4): implicated via orthology, IEA based on MBL2 (Hsa)
- si:ch211-241b2.5 (si:ch211-241b2.5): marker via orthology, IEA based on CD274 (Hsa)
- ccl35.1 (chemokine (C-C motif) ligand 35, duplicate 1): implicated via orthology, IEA based on CCL3L1 (Hsa); IEA based on CCL4L2 (Hsa); IEA based on CCL3 (Hsa), CCL5 (Hsa) | marker via orthology, IEA based on CCL4 (Hsa)
- il6 (interleukin 6 (interferon, beta 2)): marker via orthology, IEA based on IL6 (Hsa)
- ephb2b (eph receptor B2b): marker via orthology, IEA based on EPHB2 (Hsa)
- socs1a (suppressor of cytokine signaling 1a): marker via orthology, IEA based on SOCS1 (Hsa)
- mhc2dga (major histocompatibility complex class II DGA gene): implicated via orthology, IEA based on HLA-DQA1 (Hsa) | marker via orthology, IEA based on HLA-DRA (Hsa)
- adrb3b (adrenoceptor beta 3b): implicated via orthology, IEA based on ADRB3 (Hsa)
- ccl38.1 (chemokine (C-C motif) ligand 38, duplicate 1): marker via orthology, IEA based on CCL2 (Hsa)
- kmt2e (lysine methyltransferase 2E): marker via orthology, IEA based on KMT2E (Hsa)
- mhc1zea (major histocompatibility complex class I ZEA): implicated via orthology, IEA based on HLA-B (Hsa), HLA-C (Hsa)
- mhc2dbb (major histocompatibility complex class II DBB gene): implicated via orthology, IEA based on HLA-DRB1 (Hsa); IEA based on HLA-DQB1 (Hsa), HLA-DRB1 (Hsa)
- prf1.7 (perforin 1.7): marker via orthology, IEA based on PRF1 (Hsa)
- nefma (neurofilament medium chain a): implicated via orthology, IEA based on NEFM (Hsa)
- cxcl8b.3 (C-X-C motif chemokine ligand 8b, tandem duplicate 3): marker via orthology, IEA based on CXCL8 (Hsa)
- hbl1 (hexose-binding lectin 1): implicated via orthology, IEA based on MBL2 (Hsa)
- cd40 (CD40 molecule, TNF receptor superfamily member 5): marker via orthology, IEA based on CD40 (Hsa)
- zgc:123107 (zgc:123107): marker via orthology, IEA based on HLA-DRA (Hsa) | implicated via orthology, IEA based on HLA-DQA1 (Hsa)
- sele (selectin E): marker via orthology, IEA based on SELP (Hsa)
- crp4 (C-reactive protein 4): implicated via orthology, IEA based on CRP (Hsa)
- abcb4 (ATP binding cassette subfamily B member 4): marker via orthology, IEA based on ABCB1 (Hsa) | implicated via orthology, IEA based on ABCB1 (Hsa)
- cxcl8a (C-X-C motif chemokine ligand 8a): marker via orthology, IEA based on CXCL8 (Hsa)
- mhc2dcb (major histocompatibility complex class II DCB gene): implicated via orthology, IEA based on HLA-DQB1 (Hsa), HLA-DRB1 (Hsa); IEA based on HLA-DRB1 (Hsa)
- il21 (interleukin 21): marker via orthology, IEA based on IL21 (Hsa)
- ccl35.2 (chemokine (C-C motif) ligand 35, duplicate 2): implicated via orthology, IEA based on CCL3 (Hsa), CCL5 (Hsa); IEA based on CCL3L1 (Hsa); IEA based on CCL4L2 (Hsa) | marker via orthology, IEA based on CCL4 (Hsa)
- ppifa (peptidylprolyl isomerase Fa): implicated via orthology, IEA based on PPIA (Hsa)
- ppiaa (peptidylprolyl isomerase Aa (cyclophilin A)): implicated via orthology, IEA based on PPIA (Hsa)
- mki67 (marker of proliferation Ki-67): implicated via orthology, IEA based on MKI67 (Hsa)
- ifng1 (interferon gamma 1): implicated via orthology, IEA based on IFNG (Hsa)
- prf1.5 (perforin 1.5): marker via orthology, IEA based on PRF1 (Hsa)
- ppiab (peptidylprolyl isomerase Ab (cyclophilin A)): implicated via orthology, IEA based on PPIA (Hsa)
- serpina1l (serine (or cysteine) proteinase inhibitor, clade A (alpha-1 antiproteinase, antitrypsin), member 1, like): implicated via orthology, IEA based on SERPINA1 (Hsa)
- vdrb (vitamin D receptor b): implicated via orthology, IEA based on VDR (Hsa)
- crp6 (C-reactive protein 6): implicated via orthology, IEA based on CRP (Hsa)
- adrb3a (adrenoceptor beta 3a): implicated via orthology, IEA based on ADRB3 (Hsa)
- ccr11.1 (chemokine (C-C motif) receptor 11.1): implicated via orthology, IEA based on CCR2 (Hsa) | marker via orthology, IEA based on CCR5 (Hsa)
- mhc1zda (major histocompatibility complex class I ZDA): implicated via orthology, IEA based on HLA-B (Hsa), HLA-C (Hsa)
- cxcl12a (C-X-C motif chemokine ligand 12a): implicated via orthology, IEA based on CXCL12 (Hsa)
- adipoqa (adiponectin, C1Q and collagen domain containing, a): marker via orthology, IEA based on ADIPOQ (Hsa)
- c3a.2 (complement C3a, tandem duplicate 2): marker via orthology, IEA based on C3 (Hsa)
- appa (amyloid beta precursor protein a): marker via orthology, IEA based on APP (Hsa)
- mhc2d8.45b1 (major histocompatibility complex class II d8.45b1): implicated via orthology, IEA based on HLA-DRB1 (Hsa); IEA based on HLA-DQB1 (Hsa), HLA-DRB1 (Hsa)
- ifng1r (interferon gamma related): implicated via orthology, IEA based on IFNG (Hsa)
- il15 (interleukin 15): marker via orthology, IEA based on IL15 (Hsa)
- selp (selectin P): marker via orthology, IEA based on SELP (Hsa)
- atm (ATM serine/threonine kinase): marker via orthology, IEA based on ATM (Hsa)
- mbl2 (mannose binding lectin 2): implicated via orthology, IEA based on MBL2 (Hsa)
- si:busm1-194e12.8 (si:busm1-194e12.8): implicated via orthology, IEA based on HLA-DQA1 (Hsa) | marker via orthology, IEA based on HLA-DRA (Hsa)
- aph1b (aph-1B gamma-secretase subunit): implicated via orthology, IEA based on APH1B (Hsa)
- socs1b (suppressor of cytokine signaling 1b): marker via orthology, IEA based on SOCS1 (Hsa)
- apcs (amyloid P component, serum): implicated via orthology, IEA based on CRP (Hsa)
- sting1 (stimulator of interferon response cGAMP interactor 1): marker via orthology, IEA based on STING1 (Hsa)
- crp3 (C-reactive protein 3): implicated via orthology, IEA based on CRP (Hsa)
- appb (amyloid beta precursor protein b): marker via orthology, IEA based on APP (Hsa)
- prf1.9 (perforin 1.9): marker via orthology, IEA based on PRF1 (Hsa)
- c3a.3 (complement C3a, tandem duplicate 3): marker via orthology, IEA based on C3 (Hsa)
- mfn1b (mitofusin 1b): marker via orthology, IEA based on MFN1 (Hsa)
- tnfb (tumor necrosis factor b (TNF superfamily, member 2)): marker via orthology, IEA based on TNF (Hsa)
- zgc:174904 (zgc:174904): implicated via orthology, IEA based on CD209 (Hsa), CLEC4M (Hsa); IEA based on CLEC4M (Hsa)
- nefla (neurofilament light chain a): marker via orthology, IEA based on NEFL (Hsa)
- tlr3 (toll-like receptor 3): implicated via orthology, IEA based on TLR3 (Hsa)
- prf1.3 (perforin 1.3): marker via orthology, IEA based on PRF1 (Hsa)
- il21r.1 (interleukin 21 receptor, tandem duplicate 1): implicated via orthology, IEA based on IL21R (Hsa)
- mhc2dgb (major histocompatibility complex class II DGB gene): implicated via orthology, IEA based on HLA-DRB1 (Hsa); IEA based on HLA-DQB1 (Hsa), HLA-DRB1 (Hsa)
- prf1.1 (perforin 1.1): marker via orthology, IEA based on PRF1 (Hsa)
- hbl2 (hexose-binding lectin 2): implicated via orthology, IEA based on MBL2 (Hsa)
- cd68 (CD68 molecule): marker via orthology, IEA based on CD68 (Hsa)
- mhc1zja (major histocompatibility complex class I ZJA): implicated via orthology, IEA based on HLA-B (Hsa), HLA-C (Hsa)
- serpina1 (serpin peptidase inhibitor, clade A (alpha-1 antiproteinase, antitrypsin), member 1): implicated via orthology, IEA based on SERPINA1 (Hsa)
- gc (GC vitamin D binding protein): implicated via orthology, IEA based on GC (Hsa)
- il21r.2 (interleukin 21 receptor, tandem duplicate 2): implicated via orthology, IEA based on IL21R (Hsa)
- crp5 (c-reactive protein, pentraxin-related 5): implicated via orthology, IEA based on CRP (Hsa)
- tnfa (tumor necrosis factor a (TNF superfamily, member 2)): marker via orthology, IEA based on TNF (Hsa)
- mhc1uba (major histocompatibility complex class I UBA): implicated via orthology, IEA based on HLA-B (Hsa), HLA-C (Hsa)
- crp7 (C-reactive protein 7): implicated via orthology, IEA based on CRP (Hsa)
- cxcl12b (C-X-C motif chemokine ligand 12b): implicated via orthology, IEA based on CXCL12 (Hsa)
- ephb2a (eph receptor B2a): marker via orthology, IEA based on EPHB2 (Hsa)
- aicda (activation induced cytidine deaminase): marker via orthology, IEA based on AICDA (Hsa)
- ccr2 (C-C motif chemokine receptor 2): implicated via orthology, IEA based on CCR5 (Hsa), CX3CR1 (Hsa); IEA based on CCR2 (Hsa) | marker via orthology, IEA based on CCR5 (Hsa)
- mfn1a (mitofusin 1a): marker via orthology, IEA based on MFN1 (Hsa)
- fas (Fas cell surface death receptor): implicated via orthology, IEA based on FAS (Hsa)
- mhc1uma (major histocompatibility complex class I UMA): implicated via orthology, IEA based on HLA-B (Hsa), HLA-C (Hsa)
- si:zfos-411a11.2 (si:zfos-411a11.2): implicated via orthology, IEA based on CYP2B6 (Hsa)
- mhc1zca (major histocompatibility complex class I ZCA): implicated via orthology, IEA based on HLA-B (Hsa), HLA-C (Hsa)
- mhc1zfa (major histocompatibility complex class I ZFA): implicated via orthology, IEA based on HLA-B (Hsa), HLA-C (Hsa)
- vdra (vitamin D receptor a): implicated via orthology, IEA based on VDR (Hsa)
- prf1.2 (perforin 1.2): marker via orthology, IEA based on PRF1 (Hsa)
- cd209 (CD209 molecule): implicated via orthology, IEA based on CD209 (Hsa)
- il10 (interleukin 10): marker via orthology, IEA based on IL10 (Hsa) | implicated via orthology, IEA based on IL10 (Hsa)

Further genes annotated to more specific terms (10):
arhgap44a, ido1, igf2b, cd8a, cd4-1, tnfrsf1b, arhgap44b, ercc2, tnfrsf1a, igf2a

Disease: human immunodeficiency virus infectious disease
A viral infectious disease that results in destruction of immune system, leading to life-threatening opportunistic infections and cancers, has material basis in Human immunodeficiency virus 1 (Lentivirus humimdef1) or Human immunodeficiency virus 2 (Lentivirus humimdef2), which are transmitted by sexual contact, transmitted by transfer of blood, semen, vaginal fluid, pre-ejaculate, or breast milk, transmitted by congenital method, and transmitted by contaminated needles. The virus infects helper T cells (CD4+ T cells) which are directly or indirectly destroyed, macrophages, and dendritic cells. The infection has symptom diarrhea, has symptom fatigue, has symptom fever, has symptom vaginal yeast infection, has symptom headache, has symptom mouth sores, has symptom muscle aches, has symptom sore throat, and has symptom swollen lymph glands.
Identifier: DOID:526
Synonyms: HIV Infection; HIV Infections; HTLV-III Infection; HTLV III Infections; HTLV-III-LAV Infection; T lymphotropic virus type III infections, human
Parent terms: is a primary immunodeficiency disease; is a Viral Sexually Transmitted Diseases; is a Lentivirus Infections
Child terms with annotated genes: acquired immunodeficiency syndrome (26)
